GO term: integrated stress response signaling
Species: Sus scrofa
Database: Gene Ontology annotations
Description: The series of molecular signals generated in response to diverse stress stimuli required to restore cellular homeostasis. The core event in this pathway is the phosphorylation of eIF2 alpha by one of four members of the eIF2a kinase family (EIF2AK1/HRI, EIF2AK2/PKR, EIF2AK3/PERK and EIF2AK4/GCN2), which leads to a decrease in global protein synthesis and the induction of selected genes, including the transcription factor ATF4, that together promote cellular recovery.
Identifier: GO:0140467
Parent terms: is a cellular response to stress; is a intracellular signaling cassette
Child terms with annotated genes: PERK-mediated unfolded protein response (5); HRI-mediated signaling (7); GCN2-mediated signaling (3)
Aspect: biological process
Evidence codes: IEA electronic annotation

Genes annotated directly (3):
- ATF4 (activating transcription factor 4): involved in, IEA
- EIF2AK1 (eukaryotic translation initiation factor 2 alpha kinase 1): involved in, IEA
- OMA1 (OMA1 zinc metallopeptidase): involved in, IEA

Further genes annotated to more specific terms (10):
- DELE1 (DAP3 binding cell death enhancer 1)
- EIF2AK3 (eukaryotic translation initiation factor 2 alpha kinase 3)
- EIF2AK4 (eukaryotic translation initiation factor 2 alpha kinase 4)
- EIF2S1 (eukaryotic translation initiation factor 2 subunit alpha)
- GCN1 (GCN1 activator of EIF2AK4)
- IMPACT (impact RWD domain protein)
- KCMF1 (potassium channel modulatory factor 1)
- NFE2L2 (NFE2 like bZIP transcription factor 2)
- RPAP2 (RNA polymerase II associated protein 2)
- UBR4 (ubiquitin protein ligase E3 component n-recognin 4)
